# miR-326

Organism: Homo sapiens
Source: TargetScan Human 7.2
Method: predicted from conserved seed matches in 3' UTRs; 8mer sites are usually the strongest, then 7mer-m8 and 7mer-A1

Predicted targets whose best site is 7mer-a1 (91):
- ADGRL1 (adhesion G protein-coupled receptor L1)
- AIF1L (allograft inflammatory factor 1 like)
- ANAPC16 (anaphase promoting complex subunit 16)
- BEND4 (BEN domain containing 4)
- BTRC (beta-transducin repeat containing E3 ubiquitin protein ligase)
- C5orf22 (chromosome 5 open reading frame 22)
- CBX6 (chromobox 6)
- CELSR3 (cadherin EGF LAG seven-pass G-type receptor 3)
- CMC1 (C-X9-C motif containing 1)
- CNIH4 (cornichon family member 4)
- COPS2 (COP9 signalosome subunit 2)
- CRTAP (cartilage associated protein)
- CSNK2A1 (casein kinase 2 alpha 1)
- DDI2 (DDI proteasomal shuttling factor 2)
- DFFA (DNA fragmentation factor subunit alpha)
- DONSON (DNA replication fork stabilization factor DONSON)
- DPF2 (double PHD fingers 2)
- DYNLL1 (dynein light chain LC8-type 1)
- DYRK2 (dual specificity tyrosine phosphorylation regulated kinase 2)
- EIF4E3 (eukaryotic translation initiation factor 4E family member 3)
- EPB41L1 (erythrocyte membrane protein band 4.1 like 1)
- FBXO21 (F-box protein 21)
- FGFR1 (fibroblast growth factor receptor 1)
- FRA10AC1 (FRA10A associated CGG repeat 1)
- GDAP2 (ganglioside induced differentiation associated protein 2)
- GDNF (glial cell derived neurotrophic factor)
- GJA9 (gap junction protein alpha 9)
- GJD2 (gap junction protein delta 2)
- GLB1L (galactosidase beta 1 like)
- GRAP2 (GRB2 related adaptor protein 2)
- HDIP1 (HDAC and MIER1 interacting protein 1)
- HNRNPA1 (heterogeneous nuclear ribonucleoprotein A1)
- HYCC2 (hyccin PI4KA lipid kinase complex subunit 2)
- ID1 (inhibitor of DNA binding 1)
- JAKMIP3 (Janus kinase and microtubule interacting protein 3)
- KDM5C (lysine demethylase 5C)
- KIAA1328 (KIAA1328)
- KIAA1958 (KIAA1958)
- KLF3 (KLF transcription factor 3)
- LRP10 (LDL receptor related protein 10)
- LUC7L (LUC7 like)
- MBD5 (methyl-CpG binding domain protein 5)
- MICAL2 (microtubule associated monooxygenase, calponin and LIM domain containing 2)
- MRFAP1 (Morf4 family associated protein 1)
- MYO1C (myosin IC)
- NRAS (NRAS proto-oncogene, GTPase)
- NXF1 (nuclear RNA export factor 1)
- PARP2 (poly(ADP-ribose) polymerase 2)
- PAX5 (paired box 5)
- PCNP (PEST proteolytic signal containing nuclear protein)
- PCNX1 (pecanex 1)
- PDCD6IP (programmed cell death 6 interacting protein)
- PDE1B (phosphodiesterase 1B)
- PEX5L (peroxisomal biogenesis factor 5 like)
- PHF21A (PHD finger protein 21A)
- PLXNB1 (plexin B1)
- PRICKLE2 (prickle planar cell polarity protein 2)
- PTBP1 (polypyrimidine tract binding protein 1)
- PURB (purine rich element binding protein B)
- RAB11FIP1 (RAB11 family interacting protein 1)
- RAB21 (RAB21, member RAS oncogene family)
- RBM23 (RNA binding motif protein 23)
- ROR1 (ROR family WNT receptor 1)
- RSRC1 (arginine and serine rich coiled-coil 1)
- SARM1 (sterile alpha and TIR motif containing 1)
- SCIN (scinderin)
- SDC3 (syndecan 3)
- SDK2 (sidekick cell adhesion molecule 2)
- SETD7 (SET domain containing 7, histone lysine methyltransferase)
- SH2B3 (SH2B adaptor protein 3)
- SNX30 (sorting nexin family member 30)
- SP1 (Sp1 transcription factor)
- SPATS2 (spermatogenesis associated serine rich 2)
- SYT2 (synaptotagmin 2)
- TLE3 (TLE family member 3, transcriptional corepressor)
- TNK2 (tyrosine kinase non receptor 2)
- TOMM40L (translocase of outer mitochondrial membrane 40 like)
- TOR1AIP1 (torsin 1A interacting protein 1)
- TRABD2B (TraB domain containing 2B)
- TVP23C-CDRT4 (TVP23C-CDRT4 readthrough)
- TWIST1 (twist family bHLH transcription factor 1)
- TXNL1 (thioredoxin like 1)
- UBE2G1 (ubiquitin conjugating enzyme E2 G1)
- UPRT (uracil phosphoribosyltransferase homolog)
- UVRAG (UV radiation resistance associated)
- WNT2B (Wnt family member 2B)
- ZNF280C (zinc finger protein 280C)
- ZNF286B (zinc finger protein 286B (pseudogene))
- ZNF641 (zinc finger protein 641)
- ZNF772 (zinc finger protein 772)
- ZSWIM5 (zinc finger SWIM-type containing 5)

Predicted targets whose best site is 7mer-m8 (183):
ABI2, AC005726.1, ADAM19, ADAM33, AGFG2, AHCYL2, ANKFY1, ANKS6, APBA1, APC2, ARIH1, ARL8A, ASB16, ATP8B2, BCAS3, BCL2L1, BLTP3A, BMERB1, BSDC1, BTBD3, C15orf32, C16orf54, CD248, CDH3, CDK4,
CELF2, CHRDL1, CIC, CLCNKB, CNBP, COPS7B, CPLX2, CPN1, CSNK1G1, CUEDC2, CYFIP1, DAGLA, DCANP1, DENND2B, DGKG, DLG3, DLGAP2, DTNB, DVL3, E2F7, EBPL, EHMT2, EIF1, EMILIN3, EML2,
EMP2, ENG, ERG28, ESRRA, FAIM2, FAM167B, FAM53C, FBXL20, FDX2, FRAS1, FZD5, GADL1, GINS2, GLG1, GLIS2, GNGT1, GPI, GPR153, GRPEL2, HIC2, HIVEP3, HNF4A, HNRNPA2B1, HRK, HTR2C,
IGLON5, IGSF10, INAFM1, INAVA, IQSEC3, ITPK1, ITSN1, KCNH1, KCNK10, KIAA0513, KLHDC8A, KLHL6, LMNB2, LMX1B, LONRF3, LRRC36, MAD2L1BP, MAP1A, MAPK1, METAP1, METTL15, MEX3C, MMP24, MORN4, NAT10,
NECTIN4, NEURL4, NFIX, NKIRAS2, NKX2-8, NPAS3, NPFFR1, PADI1, PADI2, PCP4L1, PELI3, PGCKA1, PIGA, PITX1-AS1, PKIA, PLXNA2, POLR2F, PPARGC1B, PPP1R9B, PRKACA, QKI, RARG, RELA, RGP1, RHBDL3,
RNF19B, RNF24, RPS6KA3, RTL5, SAMD1, SAMD14, SCNM1, SEC63, SEMA3G, SLC23A2, SLC25A34, SLC27A4, SLC8A2, SLCO3A1, SMTNL2, SNCB, SNRPA, SOX12, SPOCK1, SPRY3, SSTR1, ST8SIA2, STK25, STK35, SUGT1,
SYNGAP1, SYPL2, TAL1, TCEANC2, TCHP, TIFAB, TMEM127, TNC, TNFSF15, TRPV4, TTF2, UBE2F, UBE2O, URB1, UTP25, VASH1, VPS18, VPS36, VTI1A, WARS2, WDR59, WHRN, WNT9B, WSCD1, XKR7,
YBX2, ZBTB20, ZDHHC3, ZDHHC9, ZFYVE27, ZHX3, ZNF394, ZRANB3

Predicted targets whose best site is 8mer (242):
UNC13A, TNFSF14, CLMN, LASP1, SPATA6L, TSPAN14, STK11, PAX8, ZNF423, CLU, LRRC28, FCGR3A, SLC38A7, FAF2, ANKRD52, WDFY1, TOMM34, KCNB1, THAP6, UROC1, PSMB5, NHLRC1, FAM221B, SSTR3, AMOTL1,
OTP, ZNF609, SEPTIN4, CNN1, ERBIN, FSTL4, RASSF4, FNDC3A, FGD3, SPATS2L, SOBP, LRRC20, NSL1, SH3BP4, RBM18, LRRTM1, EGR3, AAMP, PRAF2, OXSR1, CBFA2T3, HOMER1, CLCN4, IGF2BP1, STRBP,
ARFGEF3, KLHL14, ELFN2, NKAIN1, RAD54L2, UBXN10, FOXE1, ENTPD5, DLGAP3, SETD1B, OTUD7B, MED14, LARP1, SRGAP3, ALOX15B, SMG9, ITGA9, ERC1, VLDLR, KIF17, ZMIZ1, EFNA4-EFNA3, PIP5KL1, KCNQ4, GLOD5,
RTL8A, RALGPS2, DNAH10OS, TSLIG3A, SLC5A3, FUCA1, AC005003.1, GMEB1, KIF6, TSKU, CAPN12, PPP3CB, ZBTB12, ERBB4, ZZEF1, KCNK12, SMAD6, CASKIN1, CORO2B, SYS1, HNRNPUL2, PARVA, KCNJ5, ART4, ANKRD13B,
PABPC1L2A, RALGAPA1, G6PC3, KCNC3, MYO1A, NRGN, KCNC1, FGF1, CRY2, GOLGA7B, SIRPA, VPS39, MYO9A, RASL10B, H6PD, DRD2, CTNS, TLN1, EBP, ST3GAL3, RHOBTB2, GRIN1, BHLHE41, RTL8B, CD247,
P2RY2, NAV1, RBFOX2, TCF4, ALAD, HEYL, EPHB3, FAM168A, DNAJC18, HSD11B1, PCBD2, MIEF1, ARPC5L, ARHGEF37, TOR1AIP2, ARAP1, DNAJB12, LPP, SYT9, PIP4K2C, FCRLB, CKAP2L, PARP16, PGAP4, CCDC149,
PPP1R3F, CHRM1, PTPN9, AF196779.12, ITGB8, NTN1, NONO, ELFN1, ATP6V1G2, RIT1, SLC7A2, PHB2, HIF1AN, RCOR1, SCMH1, CEP85, CEP15, BHLHE40, FGF11, CHL1, AQP2, UBE2QL1, CSRNP1, SH3PXD2A, SRPRA,
GATA6, PCDH1, RASSF1, CD8A, ABCC1, HOXC12, LRRC34, VAMP2, NOVA2, CABLES1, GRHPR, NCAN, E2F2, EEF2K, ZC2HC1A, DGKI, GRIPAP1, RAP2A, SACK1F, ZBTB7A, GABBR2, ATP2B2, PPP2R5B, TNFRSF11A, DGCR6L,
MAPK4, MEST, BCL2L2, SUPT3H, KLHL21, NDNF, PALM, AL589765.1, HELZ, SPMIP6, GAB1, ZNF322, ISL2, CDH22, FSCN1, TSPAN18, ITGA5, KLF1, P4HA2, LDOC1, FZD4, PABPC1L2B, RAB3C, KCNIP2, RGL3,
NGFR, CNTROB, KCND3, SLC19A2, CXCR5, ELK1, ZCCHC14, PTPN14, CTRC, KRT80, TTC39A, PLEC, LINC01565, GPD2, TLR4, PDK2, WDR91
